# decreased hemoglobin concentration distribution width

Organism: Mus musculus
Source: Mouse Genome Informatics, Mammalian Phenotype annotations of single-gene genotypes

lower than normal standard deviation of the distribution of erythrocytes by their cellular (individual) hemoglobin concentrations

Genes whose perturbation gives this phenotype (1):
- Enam (enamelin): Enam<abte>/Enam<+> PMID:22813216

Identifier: MP:0008851
Synonyms: decreased haemoglobin concentration distribution width; decreased HDW
Parent terms: is a abnormal hemoglobin concentration distribution width
